microRNA set: positive regulation of telomerase RNA localization to Cajal body (GO:1904874)
Species: Homo sapiens
Database: miEAA, GO Annotations indirect mature

microRNAs (148):
hsa-let-7a-3p hsa-let-7b-3p hsa-let-7b-5p hsa-let-7f-1-3p hsa-let-7f-2-3p hsa-miR-100-5p hsa-miR-103a-3p hsa-miR-1185-1-3p hsa-miR-1185-2-3p hsa-miR-1227-3p hsa-miR-1229-3p hsa-miR-1231 hsa-miR-124-3p hsa-miR-1260b hsa-miR-1262 hsa-miR-1277-5p hsa-miR-1299 hsa-miR-1301-3p hsa-miR-130a-3p hsa-miR-130b-3p hsa-miR-139-5p hsa-miR-144-3p hsa-miR-148a-3p hsa-miR-148b-3p hsa-miR-149-5p
hsa-miR-151a-5p hsa-miR-152-3p hsa-miR-155-5p hsa-miR-15b-5p hsa-miR-16-2-3p hsa-miR-16-5p hsa-miR-17-5p hsa-miR-183-5p hsa-miR-186-5p hsa-miR-18a-3p hsa-miR-18a-5p hsa-miR-190a-3p hsa-miR-1914-5p hsa-miR-193b-3p hsa-miR-195-3p hsa-miR-197-3p hsa-miR-208a-5p hsa-miR-208b-5p hsa-miR-218-5p hsa-miR-221-3p hsa-miR-23a-3p hsa-miR-23b-3p hsa-miR-25-3p hsa-miR-26a-5p hsa-miR-26b-5p
hsa-miR-27b-5p hsa-miR-29a-3p hsa-miR-301a-3p hsa-miR-301b-3p hsa-miR-30e-5p hsa-miR-3125 hsa-miR-3127-3p hsa-miR-3148 hsa-miR-32-5p hsa-miR-320a-3p hsa-miR-320b hsa-miR-323a-3p hsa-miR-324-3p hsa-miR-329-3p hsa-miR-330-5p hsa-miR-331-3p hsa-miR-342-3p hsa-miR-34a-5p hsa-miR-34c-3p hsa-miR-362-3p hsa-miR-3646 hsa-miR-3658 hsa-miR-3663-3p hsa-miR-3666 hsa-miR-3671
hsa-miR-378a-3p hsa-miR-3916 hsa-miR-3925-3p hsa-miR-3941 hsa-miR-3942-3p hsa-miR-3944-5p hsa-miR-409-5p hsa-miR-4252 hsa-miR-4275 hsa-miR-4276 hsa-miR-4295 hsa-miR-4481 hsa-miR-454-3p hsa-miR-455-3p hsa-miR-4640-5p hsa-miR-4660 hsa-miR-4693-3p hsa-miR-4701-3p hsa-miR-4712-3p hsa-miR-4712-5p hsa-miR-4726-5p hsa-miR-4728-3p hsa-miR-4745-5p hsa-miR-4789-3p hsa-miR-4789-5p
hsa-miR-4793-3p hsa-miR-4795-3p hsa-miR-5011-5p hsa-miR-5047 hsa-miR-505-3p hsa-miR-508-5p hsa-miR-5100 hsa-miR-5195-5p hsa-miR-5197-3p hsa-miR-539-5p hsa-miR-548c-3p hsa-miR-556-5p hsa-miR-5680 hsa-miR-5700 hsa-miR-598-3p hsa-miR-603 hsa-miR-607 hsa-miR-6124 hsa-miR-6128 hsa-miR-615-3p hsa-miR-625-3p hsa-miR-6508-3p hsa-miR-6512-3p hsa-miR-6516-5p hsa-miR-652-3p
hsa-miR-661 hsa-miR-6720-5p hsa-miR-6733-3p hsa-miR-6736-5p hsa-miR-6742-3p hsa-miR-6756-3p hsa-miR-676-5p hsa-miR-6776-5p hsa-miR-6849-3p hsa-miR-6859-5p hsa-miR-766-3p hsa-miR-770-5p hsa-miR-7703 hsa-miR-8075 hsa-miR-8084 hsa-miR-8485 hsa-miR-875-3p hsa-miR-877-3p hsa-miR-892c-5p hsa-miR-92a-3p hsa-miR-93-5p hsa-miR-935 hsa-miR-98-3p
